Transcription factor: GFI1B (growth factor independent 1B transcriptional repressor)
Species: Homo sapiens
Database: ChEA3 tissue library, osteoblast
Content: genes co-expressed with the factor in samples of this tissue

Co-expressed genes (300):
CA5A, FAM221A, GNRHR2, CFAP74, HP, RP11-308D16.2, CRX, ZC3H11D, AL353898.1, RP11-10O17.1, RP11-153M7.3, KCNJ5, SLC24A4, ZNF556, SLC27A5, CYSLTR1, KPNA5, CFAP54, RP11-153I24.5, TMEM182, REXO1L1P, KLHL6, MACC1, HAMP, TMPRSS3,
SLC4A5, A2ML1, RASEF, NOS1, AC073065.3, NANOG, AL691477.1, FCRL2, KIAA1328, VAV1, SAG, STUM, RP11-331G2.6, ASTN2, HNRNPA1P40, IGHVII-20-3, SPP2, ZBTB8B, REDIC1, FCAR, CDC42BPG, PRSS40A, SCN2B, CYP4F8, ELOCP33,
FGD2, SPN, MIPOL1, ACBD7, KIF1C, HBG2, FAM241A, MUC4, RP4-569D19.5, SSTR2, CTD-2521M24.4, ZAN, WDPCP, RP11-398A8.1, MGC2752, ANP32B, SLC36A2, GYG2P1, HERC2P8, CFAP97D1, MUC5B, GLIPR1L2, AP005901.1, LILRA2, AC156455.2,
TRAK2, RP11-483E23.2, INGX, KRT18P1, RP11-804M7.1, RIMS2, KLK10, IZUMO2, AC004824.1, AC004824.2, PIGR, GOLGA6L2, RASAL1, RP11-748L13.2, TMEM105, AC002486.2, AKIRIN2P1, IGKV1OR22-1, IPPKP1, PCSK5, ROCK1P1, KIR3DX1, SACK1F, CD300LG, HRG,
RP5-1000K24.2, MROH7, USP17L27, USP17L28, USP17L29, USP17L30, ITGAL, CUX2, MC2R, LRRTM4, OR11H1, TMEM212, HERC2P5, USP17L22, BTNL9, RP11-347H15.1, RP11-221H10.1, GPR142, CTD-2022H16.1, MTND4P11, IGHV3OR16-13, AC009299.4, CES3, CTB-88F18.2, TCAM1P,
TTC6, LIN28A, FAM231C, EPHA10, RP11-402K9.1, MORC4, SGSM1, PADI6, DNAH9, OPRD1, RP11-307A17.2, DUX4L17, DLGAP3, AGXT, NIFKP8, ATP1A4, CHRNB4, TMEM225, SULT1B1, SRRM4, PRND, PGA3, VWA5B1, DNAH2, ATCAY,
TRPM8, RASGRP3, MTND4P8, RP13-643D4.1, RP11-69A21.2, PYHIN1, CFAP92, RP11-183E24.1, ABC7-481722F1.1, ABC9-43961700F1.1, AC000111.4, AC004006.2, AC005034.2, AC005255.6, AC005626.3, AC007136.1, AC007568.1, AC009965.1, AC010095.6, AC011233.2, AC011513.3, AC016561.1, AC018693.5, AC068831.12, AC073464.6,
AC078899.4, AC078974.2, AC087499.9, AC090955.5, AC092570.1, AC104306.4, AC104389.32, AC104698.2, AC104843.4, AC105443.2, AC113618.2, AC114973.1, AC117947.1, AC134915.1, AC136352.1, AC136616.2, AF003529.2, AGGF1P4, AL591704.7, AL591704.9, ANKRD26P2, AP000350.7, AP000358.5, AP000648.6, AP003385.2,
APOBEC1, APOBEC3AP1, ARHGAP42P3, ARL2BPP1, ARL2BPP5, ATP8A2P1, BCAS2P3, BMI1P1, BMP15, BNIP3P31, BSPH1, C1QBPP1, C2orf69P4, CABP2, CATSPER4, CCNB1IP1P2, CD24P2, CEACAM4, CH17-219N22.1, CH17-60O17.5, CHMP1AP1, CRIP1P4, CRYGC, CTA-150C2.20, CTAG1B,
CTB-95B16.1, CTBP2P1, CTC-360J11.6, CTC-447K7.1, CTC-499B15.1, CTD-2017D15.1, CTD-2117L12.3, CTD-2144E22.11, CTD-2151A2.3, CTD-2267G17.2, CTD-2324A24.2, CTD-2355J17.2, CTD-3020H12.3, CTHRC1P1, CUL4AP1, CXorf51A, CYB5AP5, CYCSP44, CYP2C58P, CYP4F36P, DEFA4, DEFB121, DPPA5P4, DUSP21, DUXAP2,
DYNLL1P5, EIF5P2, ELL2P2, FGFR3P6, FSHB, FTLP13, FXYD6P2, GAPDHP26, GDF2, MAS1LP2, GS1-164F24.1, GS1-383H3.6, GS1-388B5.4, GS1-388B5.6, GS1-466O4.2, GSTA12P, GU182353.1, HIGD1AP15, HIGD1AP3, HINT2P1, H2BC1, H2BC2P, H4C7, HMGB1P15, HMGB1P32,
HMGB1P45, HMGB3P27, HMGN2P21, HNRNPMP2, HOMER2P2, HSPA8P17, HSPE1P23, HSPE1P24, IFNA6, IGHEP1, IGHV1-24, IGHV1OR15-3, IGHV3-20, IGHV3-36, IGHV3-71, IGHV6-1, IGHV7-27, IGHVII-44-2, IGHVII-60-1, IGHVII-78-1, IGHVIII-2-1, IGKV1D-16, IGKV2-18, IGKV2-19, IGKV2-38
